Erc1
Mus musculus, miEAA, miRTarBase mature

microRNAs (10):
- mmu-miR-344d-3p
- mmu-miR-7b-5p
- mmu-miR-362-3p
- mmu-miR-466i-3p
- mmu-miR-344e-3p
- mmu-miR-466f-3p
- mmu-miR-466m-3p
- mmu-miR-466o-3p
- mmu-miR-329-3p
- mmu-miR-410-3p
